CSNK1G2 (casein kinase 1 gamma 2)
Homo sapiens, KEA3, Cheng.KSIN library

Content: kinase-substrate interactions compiled by Cheng and colleagues

Substrates (6):
- CBL (Cbl proto-oncogene)
- CC2D1A (coiled-coil and C2 domain containing 1A)
- CERT1 (ceramide transporter 1)
- HLCS (holocarboxylase synthetase)
- TRIM26 (tripartite motif containing 26)
- ZYX (zyxin)
